Organism: Rattus norvegicus
Source: Rat Genome Database disease ontology annotations
Evidence codes: ISO sequence orthology

Genes annotated directly (1):
- Uqcrq (ubiquinol-cytochrome c reductase, complex III subunit VII): ISO from OMIM; ISO from ClinVar PMID:18439546

Disease: mitochondrial complex III deficiency nuclear type 4
A mitochondrial complex III deficiency that has material basis in homozygous mutation in the UQCRQ gene on chromosome 5q31.
Identifier: DOID:0080113
Synonyms: MC3DN4; UQCRQ-RELATED CONDITION
Parent terms: is a mitochondrial complex III deficiency
